Set: quiescent
Species: Homo sapiens
Database: Harmonizome dataset GeneRIF Biological Term Annotations
Set type: biological term
Association: gene-biological term associations from literature-supported statements describing functions of genes
Measurement: association by literature curation

Genes (120):
GATA6, KCNA3, SHH, MAPK14, CTLA4, PTPRC, HDAC1, THBS2, CDKN2A, PPARG, BCL2, FLI1, VEGFA, PRL, ITGA2, NR3C1, E2F6, CDH1, CD40, AKT1, ADAM15, GLS, MAP3K5, IKBKB, GSK3B,
DEFB4A, ZP3, ERP29, HUWE1, POU2F1, CD34, ICAM3, WDR12, CD19, SOD2, FOXO3, MYCN, MTOR, COL1A2, SOX2, CLDN2, ADAM17, MEIS1, CDH2, TP53, ATG16L1, KLF2, RBL2, HABP2, PGF,
PRKDC, MNT, ID2, MMP9, CXCL12, ENG, ZP1, RB1, P2RY14, TNFSF11, SLC2A1, TACR1, IGF1R, HOXA5, TIMP1, CST1, PROX1, IL6, IRF6, CDK9, EP300, L1RE1, APOBEC3G, DCN, TGFB1,
FLT1, ALOX5, DNAJB6, LRIG1, SERPINE1, TYMS, CCND1, VLDLR, DYRK1B, MIR376A1, ARRB2, HEY1, MIR221, PRKACA, CD274, CCN2, RBL1, CABIN1, STAT3, ANPEP, CD28, TNC, PTN, ZP2, HIF1A,
ZBTB16, ABCB1, NPPA, NFKB1, INPP4A, CXCL8, ITGB1, AATF, SALL2, GLS2, MYC, NUCKS1, ITGB3, TIMP2, IGF1, ANGPT2, NES, PPM1L, TNF, CCND2
